Organism: Homo sapiens
Source: miEAA, miRTarBase mature

microRNAs (41):
- hsa-miR-6752-5p
- hsa-miR-7158-5p
- hsa-miR-125a-5p
- hsa-miR-6769a-5p
- hsa-miR-508-5p
- hsa-miR-6849-3p
- hsa-miR-16-5p
- hsa-miR-4719
- hsa-miR-92a-2-5p
- hsa-miR-661
- hsa-miR-6776-5p
- hsa-miR-541-3p
- hsa-miR-6512-3p
- hsa-miR-1228-5p
- hsa-miR-654-5p
- hsa-miR-6720-5p
- hsa-miR-542-3p
- hsa-miR-766-3p
- hsa-miR-577
- hsa-miR-455-3p
- hsa-miR-6736-5p
- hsa-miR-1908-5p
- hsa-miR-6499-3p
- hsa-miR-6742-3p
- hsa-miR-6842-5p
- hsa-miR-30a-5p
- hsa-miR-4793-3p
- hsa-miR-6769b-5p
- hsa-miR-1262
- hsa-miR-155-5p
- hsa-miR-5186
- hsa-miR-221-3p
- hsa-miR-6787-5p
- hsa-miR-7110-5p
- hsa-miR-6516-5p
- hsa-miR-663a
- hsa-miR-186-5p
- hsa-miR-218-5p
- hsa-miR-484
- hsa-miR-7703
- hsa-miR-4701-3p

microRNA set: ATL2
